# ubiquitin-dependent ERAD pathway (GO:0030433)

Organism: Caenorhabditis elegans
Source: WormEnrichr library GO Biological Process 2018
Set type: genes annotated to a Gene Ontology biological process

Genes (27):
- C10G11.8 (AAA+ ATPase domain-containing protein)
- C18B12.4 (RING-type domain-containing protein)
- cdc-48.1 (Transitional endoplasmic reticulum ATPase homolog 1)
- cdc-48.2 (Transitional endoplasmic reticulum ATPase homolog 2)
- der-2 (Derlin-2)
- F44B9.5 (Lipid droplet-regulating VLDL assembly factor AUP1 homolog)
- F56F11.4 (AAA+ ATPase domain-containing protein)
- hsp-3 (Heat shock 70 kDa protein C)
- hsp-4 (Endoplasmic reticulum chaperone BiP homolog;Heat shock 70 kDa protein D)
- marc-6 (RING-type E3 ubiquitin transferase)
- npp-20 (Protein SEC13 homolog)
- png-1 (Peptide-N(4)-(N-acetyl-beta-glucosaminyl)asparagine amidase)
- rnf-121 (E3 ubiquitin ligase rnf-121)
- rpt-1 (26S proteasome regulatory subunit 7)
- rpt-2 (putative 26S proteasome regulatory subunit 4)
- rpt-3 (putative 26S proteasome regulatory subunit 6B)
- rpt-4 (putative 26S proteasome regulatory subunit 10B)
- rpt-5 (26S protease regulatory subunit 6A)
- rpt-6 (26S proteasome regulatory subunit 8)
- sel-1 (S5 DRBM domain-containing protein)
- sel-11 (E3 ubiquitin-protein ligase hrd-1)
- sgt-1 (SGTA homodimerization domain-containing protein)
- stc-1 (Heat shock 70 kDa protein 13)
- ubc-14 (Ubiquitin-conjugating enzyme E2 G2)
- ubc-26 (Ubiquitin-conjugating enzyme E2 J2)
- ufd-2 (Ubiquitin conjugation factor E4 ufd-2)
- vms-1 (tRNA endonuclease vms-1)
